indole-containing compound metabolic process
Arabidopsis thaliana, Gene Ontology annotations

The chemical reactions and pathways involving compounds that contain an indole (2,3-benzopyrrole) skeleton.

Identifier: GO:0042430
Synonyms: indole and derivative metabolic process; indole and derivative metabolism; indole-containing compound metabolism; ketole metabolic process; ketole metabolism
Parent terms: is a metabolic process
Child terms with annotated genes: melatonin metabolic process (5); indoleacetic acid conjugate metabolic process (1); 'de novo' NAD+ biosynthetic process from L-tryptophan (1); indole glucosinolate metabolic process (20); serotonin metabolic process (2); indole-containing compound biosynthetic process (58); indole-containing compound catabolic process (12); indolebutyric acid metabolic process (6)
Aspect: biological process
Evidence codes: IDA direct assay

Genes annotated directly (1):
- CYP71B6 (cytochrome p450 71b6): acts upstream of or within, IDA PMID:24728709

Further genes annotated to more specific terms (82):
GSTU13, PEN3, MYC2, LACS4, IGMT1, AMI1, AT1G25155, CM3, CYP71A12, CYP79B3, GSTU4, PAD3, GSH1, TAA1, ASA1, CYP79B2, MYB51, ASB1, CYP71A13, YUC7, CYP81F2, MPK3, TRP1, IBR1, AT1G24909,
WRKY70, ATR1, ASA2, CYP91A2, NAC042, HDA14, AT5G57890, PEN2, MES17, PAI3, AT5G48220, TAR2, NSI, AT1G44542, SUR1, AT4G02610, WRKY33, OMT1, IBR10, MKK9, PNC1, PAI2, AT4G08850, PYK10, AT4G35160,
PNC2, CAD1, WES1, TSB1, TSBtype2, MYB34, HSPRO2, GGP1, MPK6, IGMT2, PAI1, UGT74E2, IGMT5, AT1G25083, ATB' GAMMA, TSA1, CYP81F3, AT1G26220, AT3G55840, AT4G35220, AT3G55870, AT2G04400, AT4G34180, AT1G55090, TSB2,
AT5G28237, NIT2, AT5G44585, CYP83B1, CYP81F4, AT1G24807, NIT1
